Organism: Mus musculus
Source: Gene Ontology annotations
Aspect: biological process
Evidence codes: IBA biological aspect of ancestor; IDA direct assay; IEA electronic annotation; IMP mutant phenotype; ISO sequence orthology; ISS sequence or structural similarity; TAS traceable author statement

Genes annotated directly (10):
- St3gal4 (ST3 beta-galactoside alpha-2,3-sialyltransferase 4): involved in, IBA; IEA; ISO
- St3gal2 (ST3 beta-galactoside alpha-2,3-sialyltransferase 2): involved in, IEA; ISO
- Gba2 (glucosidase beta 2): involved in, IDA PMID:26724485
- Slc35c1 (solute carrier family 35, member C1): acts upstream of or within negative effect, IMP (occurs in testis) PMID:18308723
- Gal3st1 (galactose-3-O-sulfotransferase 1): acts upstream of or within, TAS PMID:11917099 | involved in, IEA
- Gba1 (glucosylceramidase beta 1): involved in, IDA PMID:24211208; IEA; ISO
- St8sia6 (ST8 alpha-N-acetyl-neuraminide alpha-2,8-sialyltransferase 6): acts upstream of or within, IDA PMID:11980897
- Sccpdh (saccharopine dehydrogenase (putative)): involved in, IBA
- St3gal6 (ST3 beta-galactoside alpha-2,3-sialyltransferase 6): involved in, ISS; IBA; IEA; ISO
- Ugt8a (UDP galactosyltransferase 8A): acts upstream of or within, TAS PMID:11917099 | involved in, IEA

Genes annotated directly: involved in, IEA (4):
- Gal3st3 (galactose-3-O-sulfotransferase 3)
- Gal3st2c (galactose-3-O-sulfotransferase 2C)
- Gal3st4 (galactose-3-O-sulfotransferase 4)
- Gal3st2 (galactose-3-O-sulfotransferase 2)

Further genes annotated to more specific terms (70):
- A3galt2 (alpha 1,3-galactosyltransferase 2)
- A4galt (alpha 1,4-galactosyltransferase)
- Arv1 (ARV1 homolog, fatty acid homeostasis modulator)
- B3galt1 (UDP-Gal:betaGlcNAc beta 1,3-galactosyltransferase, polypeptide 1)
- B3galt2 (UDP-Gal:betaGlcNAc beta 1,3-galactosyltransferase, polypeptide 2)
- B3galt4 (UDP-Gal:betaGlcNAc beta 1,3-galactosyltransferase, polypeptide 4)
- B4galnt1 (beta-1,4-N-acetyl-galactosaminyl transferase 1)
- B4galt3 (UDP-Gal:betaGlcNAc beta 1,4-galactosyltransferase, polypeptide 3)
- B4galt4 (UDP-Gal:betaGlcNAc beta 1,4-galactosyltransferase, polypeptide 4)
- B4galt5 (UDP-Gal:betaGlcNAc beta 1,4-galactosyltransferase, polypeptide 5)
- B4galt6 (UDP-Gal:betaGlcNAc beta 1,4-galactosyltransferase, polypeptide 6)
- Cers2 (ceramide synthase 2)
- Cwh43 (cell wall biogenesis 43 C-terminal homolog)
- Degs1 (delta 4-desaturase, sphingolipid 1)
- Degs1l (delta 4-desaturase, sphingolipid 1 like)
- Dolk (dolichol kinase)
- Dpm1 (dolichyl-phosphate mannosyltransferase subunit 1, catalytic)
- Dpm2 (dolichyl-phosphate mannosyltransferase subunit 2, regulatory)
- Dpm3 (dolichyl-phosphate mannosyltransferase polypeptide 3)
- Fa2h (fatty acid 2-hydroxylase)
- Fut4 (fucosyltransferase 4)
- Fut9 (fucosyltransferase 9)
- Gm6993 (predicted gene 6993)
- Gpaa1 (GPI anchor attachment protein 1)
- Kdsr (3-ketodihydrosphingosine reductase)
- Mppe1 (metallophosphoesterase 1)
- Pgap1 (post-GPI attachment to proteins 1)
- Pgap2 (post-GPI attachment to proteins 2)
- Pgap3 (post-GPI attachment to proteins 3)
- Pgap4 (post-GPI attachment to proteins GalNAc transferase 4)
- Piga (phosphatidylinositol glycan anchor biosynthesis, class A)
- Pigb (phosphatidylinositol glycan anchor biosynthesis, class B)
- Pigc (phosphatidylinositol glycan anchor biosynthesis, class C)
- Pigf (phosphatidylinositol glycan anchor biosynthesis, class F)
- Pigg (phosphatidylinositol glycan anchor biosynthesis, class G)
- Pigh (phosphatidylinositol glycan anchor biosynthesis, class H)
- Pigk (phosphatidylinositol glycan anchor biosynthesis, class K)
- Pigl (phosphatidylinositol glycan anchor biosynthesis, class L)
- Pigm (phosphatidylinositol glycan anchor biosynthesis, class M)
- Pign (phosphatidylinositol glycan anchor biosynthesis, class N)
- Pigo (phosphatidylinositol glycan anchor biosynthesis, class O)
- Pigp (phosphatidylinositol glycan anchor biosynthesis, class P)
- Pigq (phosphatidylinositol glycan anchor biosynthesis, class Q)
- Pigs (phosphatidylinositol glycan anchor biosynthesis, class S)
- Pigt (phosphatidylinositol glycan anchor biosynthesis, class T)
- Pigu (phosphatidylinositol glycan anchor biosynthesis, class U)
- Pigv (phosphatidylinositol glycan anchor biosynthesis, class V)
- Pigw (phosphatidylinositol glycan anchor biosynthesis, class W)
- Pigx (phosphatidylinositol glycan anchor biosynthesis, class X)
- Pigyl (phosphatidylinositol glycan anchor biosynthesis, class Y-like)
- Pigz (phosphatidylinositol glycan anchor biosynthesis, class Z)
- Plekha8 (pleckstrin homology domain containing A8)
- Pyurf (Pigy upstream reading frame)
- Slc30a5 (solute carrier family 30 (zinc transporter), member 5)
- Sptlc1 (serine palmitoyltransferase, long chain base subunit 1)
- Sptlc2 (serine palmitoyltransferase, long chain base subunit 2)
- Sptssa (serine palmitoyltransferase, small subunit A)
- St3gal1 (ST3 beta-galactoside alpha-2,3-sialyltransferase 1)
- St3gal3 (ST3 beta-galactoside alpha-2,3-sialyltransferase 3)
- St6galnac1 (ST6 (alpha-N-acetyl-neuraminyl-2,3-beta-galactosyl-1,3)-N-acetylgalactosaminide alpha-2,6-sialyltransferase 1)
- St6galnac3 (ST6 (alpha-N-acetyl-neuraminyl-2,3-beta-galactosyl-1,3)-N-acetylgalactosaminide alpha-2,6-sialyltransferase 3)
- St6galnac4 (ST6 (alpha-N-acetyl-neuraminyl-2,3-beta-galactosyl-1,3)-N-acetylgalactosaminide alpha-2,6-sialyltransferase 4)
- St6galnac5 (ST6 (alpha-N-acetyl-neuraminyl-2,3-beta-galactosyl-1,3)-N-acetylgalactosaminide alpha-2,6-sialyltransferase 5)
- St6galnac6 (ST6 (alpha-N-acetyl-neuraminyl-2,3-beta-galactosyl-1,3)-N-acetylgalactosaminide alpha-2,6-sialyltransferase 6)
- St8sia2 (ST8 alpha-N-acetyl-neuraminide alpha-2,8-sialyltransferase 2)
- St8sia3 (ST8 alpha-N-acetyl-neuraminide alpha-2,8-sialyltransferase 3)
- St8sia4 (ST8 alpha-N-acetyl-neuraminide alpha-2,8-sialyltransferase 4)
- St8sia5 (ST8 alpha-N-acetyl-neuraminide alpha-2,8-sialyltransferase 5)
- Tm9sf2 (transmembrane 9 superfamily member 2)
- Ugcg (UDP-glucose ceramide glucosyltransferase)

GO term: glycolipid biosynthetic process
The chemical reactions and pathways resulting in the formation of glycolipid, a class of 1,2-di-O-acylglycerols joined at oxygen 3 by a glycosidic linkage to a carbohydrate part (usually a mono-, di- or tri-saccharide).
Identifier: GO:0009247
Synonyms: glycolipid anabolism; glycolipid biosynthesis; glycolipid formation; glycolipid synthesis
Parent terms: is a glycolipid metabolic process; is a lipid biosynthetic process; is a carbohydrate derivative biosynthetic process
Child terms with annotated genes: GPI anchor biosynthetic process (33); glycosphingolipid biosynthetic process (39); galactolipid biosynthetic process (6); dolichol phosphate mannose biosynthetic process (4)
